# (-)-Catechin gallate

Organism: Homo sapiens
Source: Probes & Drugs

Targets (11):
- SIRT6 (sirtuin 6): biochemical pActivity 5.6
- DYRK1A (dual specificity tyrosine phosphorylation regulated kinase 1A): biochemical pActivity 6.66
- HSD17B8 (hydroxysteroid 17-beta dehydrogenase 8): biochemical pActivity 5.55
- FABI: biochemical pActivity 6.52
- PSMB5 (proteasome 20S subunit beta 5): biochemical pActivity 6.91
- FABZ: biochemical pActivity 5.98
- ZWF1: biochemical pActivity 6.62
- SNCA (synuclein alpha): cellular pActivity 4.67
- PKM (pyruvate kinase M1/2): biochemical pActivity 6.07
- BACE1 (beta-secretase 1): biochemical pActivity 5.22
- PGD (phosphogluconate dehydrogenase): biochemical pActivity 5.89
